Streptomyces lasalocidi: curated Gene Ontology annotations
Source: UniProt-GOA
Evidence codes: IDA direct assay

C-methyltransferase activity (molecular function, GO:0008169)
- gdpmt (Geranyl diphosphate 2-C-methyltransferase): enables, IDA PMID:18492804

S-adenosylmethionine-dependent methyltransferase activity (molecular function, GO:0008757)
- gdpmt: enables, IDA PMID:18492804

terpene synthase activity (molecular function, GO:0010333)
- tpc (2-methylisoborneol synthase): enables, IDA PMID:18492804

terpene metabolic process (biological process, GO:0042214)
- gdpmt: involved in, IDA PMID:18492804
- tpc: involved in, IDA PMID:18492804
